# dipeptidyl-peptidase activity (GO:0008239)

Organism: Homo sapiens
Source: miEAA, GO Annotations indirect mature

microRNAs (125):
hsa-miR-4731-5p, hsa-miR-4722-3p, hsa-miR-186-3p, hsa-miR-6888-3p, hsa-miR-513b-3p, hsa-miR-1202, hsa-miR-3916, hsa-miR-6873-3p, hsa-miR-4755-3p, hsa-miR-6832-5p, hsa-miR-6739-5p, hsa-miR-4279, hsa-miR-320a-3p, hsa-miR-374a-5p, hsa-miR-335-5p, hsa-miR-28-5p, hsa-miR-135a-5p, hsa-miR-4668-5p, hsa-miR-302c-3p, hsa-miR-6818-3p, hsa-miR-6733-5p, hsa-miR-519b-3p, hsa-miR-3125, hsa-miR-4652-3p, hsa-miR-615-3p,
hsa-miR-193b-5p, hsa-miR-519c-3p, hsa-miR-26b-5p, hsa-miR-520c-3p, hsa-miR-542-3p, hsa-miR-30c-5p, hsa-miR-520a-3p, hsa-miR-6504-3p, hsa-miR-4487, hsa-miR-15a-5p, hsa-miR-6077, hsa-miR-526b-3p, hsa-miR-6895-3p, hsa-miR-93-5p, hsa-miR-4669, hsa-miR-20a-5p, hsa-miR-6506-5p, hsa-miR-2681-5p, hsa-miR-411-5p, hsa-miR-3120-5p, hsa-miR-3135b, hsa-miR-106a-5p, hsa-miR-520g-3p, hsa-miR-6856-5p, hsa-miR-6747-3p,
hsa-miR-6830-3p, hsa-miR-1303, hsa-miR-3622a-5p, hsa-miR-122-5p, hsa-miR-1976, hsa-miR-6758-5p, hsa-miR-32-5p, hsa-miR-4743-3p, hsa-miR-935, hsa-miR-302b-3p, hsa-miR-512-3p, hsa-miR-3153, hsa-miR-5089-5p, hsa-miR-222-3p, hsa-miR-4740-3p, hsa-miR-372-3p, hsa-miR-20b-5p, hsa-miR-302e, hsa-miR-4445-5p, hsa-miR-6817-3p, hsa-miR-15b-5p, hsa-miR-4423-3p, hsa-miR-520h, hsa-miR-4707-3p, hsa-miR-16-5p,
hsa-miR-5087, hsa-miR-520b-3p, hsa-miR-6727-3p, hsa-miR-520e-3p, hsa-miR-5589-5p, hsa-miR-3972, hsa-miR-1276, hsa-miR-520d-3p, hsa-miR-7110-3p, hsa-miR-3657, hsa-miR-497-3p, hsa-miR-483-5p, hsa-miR-1236-5p, hsa-miR-197-3p, hsa-miR-155-5p, hsa-miR-6778-3p, hsa-miR-373-3p, hsa-miR-3139, hsa-miR-6859-5p, hsa-miR-8068, hsa-miR-511-5p, hsa-miR-519d-3p, hsa-miR-708-5p, hsa-miR-619-5p, hsa-miR-4311,
hsa-miR-1-3p, hsa-miR-5197-3p, hsa-miR-3686, hsa-miR-504-3p, hsa-miR-1296-5p, hsa-miR-6783-5p, hsa-miR-302d-3p, hsa-miR-302a-3p, hsa-miR-135b-5p, hsa-miR-593-3p, hsa-miR-17-5p, hsa-miR-708-3p, hsa-miR-5582-5p, hsa-miR-3613-3p, hsa-miR-5006-5p, hsa-miR-195-5p, hsa-miR-4474-5p, hsa-miR-150-5p, hsa-miR-519a-3p, hsa-miR-627-3p, hsa-miR-106b-5p, hsa-miR-4762-5p, hsa-miR-1295b-3p, hsa-miR-876-3p, hsa-miR-4275
